Gene set: PMC5684533-mmc2.docx-0-ALK ALK
Species: Homo sapiens
Database: Enrichr library Rummagene kinases
Study: PMC5684533
Set type: gene sets mined from supplementary tables of open-access papers
Resource: https://rummagene.com/

Genes (37):
ARID1B, B2M, BCORL1, BTG1, CCND3, CDK12, CHD1, CRLF2, DDR2, EPHA5, ERG, FAT3, FGF7, FUBP1, GRIN2A, HSP90AA1, HSP90AA4P, INPP4B, KDM5A, LMO1, MCL1, MYCN, NOTCH1, NUP93, PDGFRA,
PIK3R2, PRSS8, RAD51, RET, SEMA3A, SMAD2, SOX2, STK11, TENT5C, TNFAIP3, TSHR, XPO1
